microRNA set: ACTA1
Species: Homo sapiens
Database: miEAA, miRTarBase mature

microRNAs (24):
hsa-miR-3662, hsa-let-7c-5p, hsa-let-7a-5p, hsa-miR-495-3p, hsa-miR-202-3p, hsa-miR-1252-3p, hsa-miR-7-1-3p, hsa-miR-297, hsa-miR-5688, hsa-let-7i-5p, hsa-let-7d-5p, hsa-let-7e-5p, hsa-miR-4500, hsa-miR-567, hsa-miR-7-2-3p, hsa-miR-1-3p, hsa-miR-569, hsa-let-7f-5p, hsa-miR-4698, hsa-let-7g-5p, hsa-miR-98-5p, hsa-let-7b-5p, hsa-miR-4458, hsa-miR-877-5p
